rno-miR-667-3p
Rattus norvegicus, miRDB v6.0

Method: targets predicted by MirTarget, scored from 50 to 100; a score above 80 is most likely real

Predicted targets, score 80 to 90 (17):
- Crk (CRK proto-oncogene, adaptor protein)
- Brf1 (BRF1 general transcription factor IIIB subunit)
- Foxn3 (forkhead box N3)
- Pex19 (peroxisomal biogenesis factor 19)
- Uxs1 (UDP-glucuronate decarboxylase 1)
- Phf23 (PHD finger protein 23)
- Gnb3 (G protein subunit beta 3)
- Irx2 (iroquois homeobox 2)
- Col4a1 (collagen type IV alpha 1 chain)
- C2cd5 (C2 calcium-dependent domain containing 5)
- Dleu7 (deleted in lymphocytic leukemia, 7)
- Plec (plectin)
- Stard5 (StAR-related lipid transfer domain containing 5)
- Trim2 (tripartite motif-containing 2)
- Zfp608 (zinc finger protein 608)
- Api5 (apoptosis inhibitor 5)
- C1h19orf47 (similar to human chromosome 19 open reading frame 47)

Predicted targets, score 90 to 100 (4):
Agap1, F13a1, Klf13, Tceal5
